Organism: Rattus norvegicus
Source: TISSUES (Jensen lab), experiments channel; confidence from 1 to 5 (part 3 of 4)
Aspect: BrendaTissueOBO

Genes annotated directly: confidence 1, BodyMap; MIT, continued:
Cdo1, Cdr2l, Cds2, Cdyl2, Ceacam18, Ceacam6, Cebpz, Cebpzos, Cecr2, Celf2, Celf3, Cenatac, Cenpc, Cenpe, Cenph, Cenpk, Cenpl, Cenpo, Cenpt, Cenpw, Cep135, Cep162, Cep170b, Cep192, Cep250,
Cep44, Cep68, Cep78, Cep83, Cerk, Cers2, Ces1c, Ces4a, Cfap107, Cfap410, Cfap77, Cfap91, Cfc1, Cfd, Cfdp1, Cfl2, Cggbp1, Cgn, Chac2, Chaf1a, Chaf1b, Champ1, Chchd1, Chchd2l2, Chchd4,
Chchd4l1, Chchd5, Chd1, Chd1l, Chd2, Chd3, Chd6, Chd8, Chek1, Chia, Chit1, Chkb, Chlsn, Chmp1b2, Chmp4c, Chmp6, Chmp7, Chn1, Chordc1, Chp1, Chpf, Chpf2, Chrnb3, Chst1, Chtf8,
Ciao1, Ciao2a, Ciao2b, Ciao3, Ciart, Cibar2, Cimap1d, Cinp, Cip2a, Cipc, Cisd2, Cit, Ciz1, Ckap2, Ckap2l, Cks1b, Clasp2, Clasrp, Clcc1, Clcn3, Clcn7, Cldn34a, Cldn34b, Cldn34d, Clic1,
Clic2, Clic4, Clic5, Clic6, Clint1, Clk2, Cln6, Clock, Clstn1, Clta, Cltb, Cluh, Clybl, Cmbl, Cmc1, Cmpk1, Cmpk2, Cmtm3, Cmtm8, Cmtr1, Cndp2, Cnep1r1, Cnga4, Cnih1, Cnih2,
Cnih4, Cnn2, Cnn3, Cnnm4, Cnot11, Cnot8, Cnot9, Cnp, Cnppd1, Cnpy2, Cnpy3, Cnst, Cntd1, Cntf, Cntrob, Coa4, Coasy, Cog1, Cog2, Cog3, Col18a1, Col20a1, Col26a1, Col3a1, Col4a1,
Col4a2, Col4a4, Col4a5, Col5a2, Col6a2, Colgalt1, Commd1, Commd10, Commd4, Commd6, Commd7, Commd8, Comt, Cop1, Cops7b, Cops8, Coq10a, Coq2, Coq5, Coq6, Coq7, Coq8a, Corin, Coro7, Coro7-2,
Cox10, Cox18, Cox19, Cox6b1, Coxfa4l2, Cp, Cpap, Cpeb1, Cpeb3, Cpeb4, Cplane1, Cpne8, Cpsf1, Cpsf2, Cpsf4, Cpsf7, Cpt1a, Cpt1c, Cpvl, Cr1l, Crabp1, Cracdl, Cramp1, Creb1, Creb3,
Crebbp, Crebzf, Creg1, Creld1, Crip1, Cript, Crk, Crlf1, Crlf2, Crlf3, Crnkl1, Crtc3, Cry1, Cry2, Cryz, Cryzl1, Csap1, Cse1l, Csnk1g3, Csnk2a1, Csrnp1, Csrp2, Cstdc1, Cstf2, Cstf2t,
Cstf3, Ctc1, Ctcf, Ctdnep1, Ctdsp1, Ctnnbl1, Ctnnd1, Ctns, Ctps1, Ctps2, Ctr9, Ctsa, Ctsf, Cttnbp2nl, Cul2, Cul7, Cul9, Cuta, Cutc, Cuzd1, Cwc25, Cwc27, Cwf19l1, Cwf19l2, Cx3cr1,
Cxcl16, Cxcl9, Cxcr4, Cxcr5, Cxhxorf49, Cxhxorf49b, Cxhxorf58, Cxxc1, Cyb561, Cyb561a3, Cyb561d2, Cyb5a, Cyb5b, Cyb5d1, Cyb5d2, Cyb5r1, Cyb5r3, Cyfip1, Cyfip2, Cygb, Cyp26b1, Cyp27a1, Cyp2a1, Cyp2g1, Cyp2s1,
Cyp2u1, Cyth1, Cyth3, Cytip, Czib, D2hgdh, D3ZAK6_RAT, D3ZC89_RAT, D3ZIP0_RAT, D3ZJS4_RAT, D3ZLG9_RAT, D3ZPF4_RAT, D3ZQW0_RAT, D3ZVX5_RAT, D3ZWF4_RAT, D3ZX87_RAT, D3ZYU2_RAT, D4A0S2_RAT, D4A211_RAT, D4A7B1_RAT, D4A869_RAT, D4ACK9_RAT, Daam1, Dab2, Dach1,
Dact1, Dag1, Dalrd3, Dap, Dap3, Dapk3, Dars1, Dars2, Daxx, Dbf4, Dbn1, Dbndd2, Dbnl, Dbp, Dbr1, Dcaf10, Dcaf12l1, Dcaf4, Dcaf7, Dcdc2a, Dclre1b, Dcp1a, Dcps, Dcst1, Dcx,
Dcxr, Ddah1, Ddah2, Ddhd2, Ddi2, Ddit4l, Ddrgk1, Ddx10, Ddx18, Ddx19a, Ddx21, Ddx27, Ddx28, Ddx31, Ddx41, Ddx43, Ddx49, Ddx51, Ddx52, Ddx54, Ddx56, Ddx59, Decr1, Dedd2, Defb11,
Defb37, Dek, Dele1, Dennd1a, Dennd2b, Dennd4a, Dennd5b, Dennd6a, Dennd6b, Depdc1b, Depdc5, Depdc7, Deptor, Dera, Des, Det1, Dexi, Dffa, Dgcr6, Dgcr8, Dguok, Dhcr7, Dhdds, Dhrs1, Dhrs11,
Dhrs13, Dhrs2, Dhrs3, Dhrs4, Dhrs7, Dhrs7b, Dhrsx, Dhtkd1, Dhx29, Dhx32, Dhx34, Dhx38, Dhx58, Dhx8, Dhx9, Diaph1, Dido1, Dimt1, Dip2c, Dipk2a, Dis3l2, Dixdc1, Dlat, Dlec1, Dlg1,
Dlg5l13, Dlg5l4, Dlg5l8, Dlgap1, Dlgap4, Dlgap5, Dll3, Dmac1, Dmac2, Dmap1, Dmc1, Dmd, Dmpk, Dmrt1, Dmrt2, Dmrta1, Dmrtc1c1, Dmrtc2, Dmtf1, Dmtn, Dmwd, Dmxl2, Dnaaf10, Dnaaf2, Dnaaf3,
Dnah1, Dnai7, Dnajb12, Dnajb5, Dnajc1, Dnajc13, Dnajc14, Dnajc16, Dnajc17, Dnajc24, Dnajc30, Dnajc5, Dnal4, Dnlz, Dnm3, Dnmbp, Dnmt3l, Dnph1, Dnttip2, Dock7, Dock9, Dohh, Dok5, Dolk, Dolpp1,
Dop1a, Dot1l, Dpagt1, Dpep1, Dpf3, Dph1, Dph5, Dph6, Dph7, Dpm2, Dpp3, Dpp7, Dpp9, Dpt, Dpy19l1, Dpy19l4, Dpysl2, Dpysl4, Dram1, Drc11, Drc11l, Drc4, Drc8, Drosha, Drp2,
Dsn1, Dstyk, Dtd2, Dtl, Dtwd1, Dtx2, Dtx4, Dtymk, Dus1l, Dus2, Dus3l, Dusp16, Dusp18, Dusp21, Dusp29, Dusp3, Dusp4, Dut, Dvl2, Dxo, Dync1i1, Dync1li1, Dynlrb1, Dynlt3, Dyrk2,
Dzank1, Dzip1-ps1, E2f1, E2f4, E2f5, E2f6, E4f1, E9PSM2_RAT, Eaf1, Ecd, Ece1, Ech1, Echdc3, Eci1, Eci2, Ecm1, Ecsit, Edc3, Edem3, Ednra, Edrf1, Eea1, Eed, Eef1akmt1, Eef1akmt4,
Eef1e1, Eef2k, Eeig1, Eepd1, Efcab12, Efcab14, Efemp2, Efhc2, Efhd2, Efl1, Efna5, Efnb1, Egfl7, Egln1, Egr3, Ehd2, Ehd3, Ehd4, Ehmt1, Ei24, Eid1, Eid2, Eif1ad, Eif1ax, Eif2a,
Eif2ak1, Eif2b1, Eif2b3, Eif2d, Eif4e3, Eif4ebp1, Eif4enif1, Eif4g1, Eif5b, Eif5b-2, Eipr1, Elac2, Elf1, Elk4, Ell, Ell2l1, Elmo2, Eloc, Elovl1, Elp1, Elp2, Elp4-ps1, Emc1, Emc4, Emc8,
Eme1, Eme2, Emg1, Eml2, Eml4, Emp3, Emsy, Enc1, Endod1, Eng, Engase, Enkd1, Enoph1, Enpp2, Enpp4, Enpp5, Enthd1, Entpd2, Entpd5, Entpd6, Eny2, Ep300, Epas1, Epb41l3, Epb41l4a,
Epb41l5, Epc1, Epcam, Epha10, Epha3, Epha4, Ephb6, Eppin, Eps15l1, Eps8, Epsti1, Eral1, Erbin, Erc1, Ercc2, Ercc3, Ercc5, Ercc6, Ercc6l2, Ercc8, Erg28, Ergic1, Eri1, Eri2, Erich1,
Ermard, Ermp1, Ero1a, Erp29, Esd, Esf1, Espl1, Esrra, Etfb, Etfdh, Etfrf1, Ethe1, Etl4, Etnk1, Etnk2, Ets2, Etv2, Etv5, Evi5, Evi5l, Evl, Ewsr1, Exd1, Exd2, Exoc3,
Exoc3l1, Exoc3l2, Exoc4, Exoc5, Exoc8, Exosc2, Exosc3, Exosc4, Exosc8, Exosc9, Ext1, Ext2, Eya3, Eya4, Ezh1, Ezh2, F11r, F1LNG6_RAT, F1LPU0_RAT, F1LQ15_RAT, F1LT30_RAT, F1LTM1_RAT, F1LUJ0_RAT, F1LUW0_RAT, F1LVF8_RAT,
F1LVK8_RAT, F1LWD2_RAT, F1LX57_RAT, F1LXI7_RAT, F1LXL1_RAT, F1LZR5_RAT, F1M172_RAT, F1M3N3_RAT, F1M6K3_RAT, F1M7F2_RAT, F1M937_RAT, F2r, F3, F8, Faap100, Faap24, Fads3, Fads6, Faf2, Fahd1, Fahd2a, Faiml, Fam110b, Fam117a, Fam117b,
Fam120a, Fam124a, Fam13c, Fam151b, Fam162a, Fam168b, Fam169a, Fam174c, Fam185a, Fam187a, Fam193b, Fam20b, Fam219a, Fam227a, Fam234b, Fam241a, Fam241b, Fam32a, Fam3d, Fam53a, Fam53c, Fam76b, Fam98c, Fam9b, Fanca,
Fancc, Fancd2osl1, Fance, Fanci, Fancl, Farp2, Fars2, Farsa, Farsb, Fasn, Fastk, Fastkd1, Fastkd2, Fastkd3, Fat1, Fbl, Fbn2, Fbrs, Fbxl12, Fbxl17, Fbxl19, Fbxl20, Fbxo11, Fbxo15, Fbxo17,
Fbxo2, Fbxo22, Fbxo4, Fbxo42, Fbxo44, Fbxo6, Fbxo8, Fbxo9, Fbxw11, Fbxw2, Fbxw4, Fbxw7, Fbxw8, Fcer1g, Fcgrt, Fcho2, Fchsd1, Fchsd2, Fcrla, Fdx2, Fdxacb1, Fech, Fem1a, Fen1, Fermt2,
Fez2, Fgg, Fgl2, Fh, Fhdc1, Fhip1b, Fhip2a, Fhip2b, Fhl1, Fhl2, Fhod3, Fig4, Fignl1, Filip1, Filip1l, Fiz1, Fkbp10, Fkbp14, Fkbp15, Fkbp2, Fkbp5, Fkbp7, Fkbp9, Fktn, Flad1,
Flcn, Flii, Flnb, Flot2, Flvcr2, Fmc1, Fmn1, Fmod, Fn3krp, Fnbp1, Fnbp1l, Fnbp4, Fndc3b, Fntb, Focad, Folr1, Foxk1, Foxl3, Foxm1, Foxn2, Foxn3, Foxo3, Foxo4, Foxp1, Foxp4,
Fpgt, Fra10ac1, Frg1, Frmd4a, Frmd6, Frmd8, Frs2, Frs3, Fryl, Fsaf1, Fsip2l1, Fstl1, Fstl3, Fstl4, Fthl17a, Fto, Fubp3, Fuca2, Furin, Fus, Fut8, Fxn, Fxyd1, Fxyd5, Fxyd6,
Fyn, Fzd3, Fzd6, G0s2, G3bp1, Gaa, Gab1, Gab2, Gabarapl2, Gabbr1, Gabbr2, Gadd45a, Gadd45gip1, Gak, Galk2, Galm, Galnt1, Galnt11, Galnt12, Galnt2, Galnt7, Gamt, Ganab, Ganc, Garre1,
Gars1, Gas2l1, Gas6, Gas7, Gata4, Gatad2b, Gatb, Gatc, Gba1, Gba2, Gbe1, Gca, Gcc1, Gcdh, Gclc, Gcsh, Gda, Gdap2, Gdf1, Gdf11, Gdf9, Gdpd4, Gemin2, Gemin6, Gemin8,
Get4, Gfm1, Gfm2, Gfod1, Gfod2, Gfpt1, Gfpt2, Gga2, Gga3, Ggh, Ggps1, Ggt7, Ghsr, Gid4, Gid8, Gigyf1, Gimap9, Gimd1, Gin1, Gins1, Gins2, Gipc1, Git2, Gja1, Gjc1,
Glb1, Glcci1, Glg1, Glipr1l2, Glod4, Glrx5, Glt6d2, Glt6d3, Gltp, Glyr1, Gm3045l, Gmcl1l, Gmip, Gml, Gmnn, Gmppa, Gmppb, Gmpr2, Gna11, Gna12, Gnai3, Gnal, Gnao1, Gnaq, Gnas-2,
Gnaz, Gnb5, Gng10, Gng12, Gnl3, Gnpda1, Gnpda2, Gnpnat1, Gnptab, Gnptg, Golga1, Golga2, Golga3, Golga7, Golga7b, Golim4, Golm2, Golph3l, Gon4l, Gopc, Gorab, Gorasp1, Gosr1, Got1, Got2,
Gpaa1, Gpam, Gpat2, Gpat3, Gpatch1, Gpatch11, Gpatch2l, Gpatch3, Gpatch4, Gpatch8, Gpbp1l1, Gpc4, Gphn, Gphra, Gpkow, Gpm6b, Gpn2, Gpn3, Gpr107, Gpr108, Gpr153, Gpr180, Gpr37, Gpr55, Gpr65,
Gpr88, Gprasp1, Gprc5b, Gpsm1, Gpsm2, Gpt, Gpx1, Gramd1a, Grb10, Grb2, Grhpr, Grik1, Grik5, Grin2d, Grip1, Gripap1, Grk2, Grm3, Grn, Grpel2, Grsf1, Grwd1, Gsdma, Gskip, Gsn,
Gsr, Gss, Gsta2, Gsta6, Gstcd, Gstm4, Gstz1, Gtf2a1, Gtf2e1, Gtf2h3, Gtf2h4, Gtf3a, Gtf3c3, Gtf3c5, Gtf3c6, Gtpbp1, Gtpbp10, Gtpbp2, Gtpbp4, Gtpbp8, Gtse1, Gucd1, Gucy1b1, Gxylt1, Gzmn-2,
H1f10, H2ac21, H3c1, Hacd2, Hacd3, Hace1, Hacl1, Hacl2, Hadh, Haghl, Hars1, Hars2, Haus5, Hbe1, Hccs, Hdac11, Hdac1l, Hdac4, Hdac5, Hddc2, Hdhd2, Hdhd3, Hdhd5, Hdlbpl1, Hdlbpl2,
Heatr5b, Heatr6, Hectd3, Hectd4, Helq, Helz, Hemk1, Hemk2, Hes1, Hes6, Hes7, Hexb, Hexd, Hexim1, Hibch, Hif1a, Hif1an, Higd1a, Hikeshi, Hinfp, Hint2, Hint3, Hip1, Hip1r, Hipk1,
Hipk2, Hist1h2ah, Hist1h2bc, Hist3h2ba, Hivep1, Hjurp, Hk2, Hlcs, Hltf, Hmbox1, Hmbs, Hmcn1, Hmg20b, Hmgcl, Hmgcr, Hmgxb3, Hmgxb4, Hmox1, Hnrnpa0, Hnrnpa1, Hnrnpd, Hnrnph2, Hnrnpr, Hnrnpul2, Hoga1,
Hopx, Hormad2, Hoxd8, Hp1bp3, Hpcal1, Hps1, Hps3, Hps4, Hpse2, Hpx, Hras, Hrob, Hscb, Hsd17b11, Hsd17b12, Hsd17b4, Hsd17b8, Hsdl1, Hsf1, Hsf2bp, Hspa14, Hspb1, Hspb6, Hspbap1, Hsph1,
Htatip2, Htatsf1, Htra1, Htra2, Htt, Hus1, Hycc2, Iars2, Ice2, Id1, Id3, Idh2, Idh3a, Idi1, Idua, Iffo1, Ifi30, Ifitm1, Ifitm2, Ifitm3, Ifngr1, Ifngr2, Ifrd1, Ifrd2, Ift25,
Igbp1b, Igf1, Igf1r, Igf2r, Igfbp4, Igfbp6, Ighmbp2, Igsf1, Igsf11, Igtp, Ikbkb, Il10rb, Il11, Il11ra1, Il17ra, Il18bp, Il20rb, Il2rg, Il34, Il6st, Il9, Ilk, Ilkap, Ilrun, Imp3,
Impact, Inca1, Incenp, Ing1, Ing2, Ing3, Ing4, Ing5, Inip, Ino80, Ino80c, Ino80e, Inpp1, Inpp4a, Inpp4b, Inpp5e, Inppl1, Insig2, Ints14, Ints15, Ints3, Ints5, Ints7, Ints8, Intu,
Ipo11, Ipo7, Ipo9, Ipp, Ippk, Iqcc, Iqck, Iqgap1, Iqgap2, Irag2, Ireb2, Irf1, Irf8, Irf9, Irx5, Ism2, Isoc2b, Isy1, Itfg2, Itga6, Itgae, Itgb1, Itgbl1, Itih2, Itln1,
Itpa, Itpk1, Itpr2, Itprid2, Itsn1, Itsn2, Ivd, Ivl, Jade1, Jagn1, Jak1, Jakmip1, Jam2, Jarid2, Jazf1, Jcad, Jkamp, Jmjd1c, Jmy, Jpt2, Jrkl, Jtb, Jup, Kank1, Kat14,
Kat2a, Kat2b, Kat6a, Kat6b, Katna1, Katnip, Kazn, Kbtbd2, Kbtbd4, Kbtbd8, Kcne1, Kcnh2, Kcnip1, Kcnj13, Kcnj9, Kcnk13, Kcnq1, Kcp, Kctd13, Kctd14, Kctd18, Kctd2, Kctd20, Kctd3, Kctd9,
Kdelr1, Kdelr3, Kdm2a, Kdm3b, Kdm4a, Kdm4b, Kdm5a, Kdm8, Kdsr, Keap1, Khdc4, Khdrbs1, Khsrp, Kiaa0232, Kiaa1191, Kiaa1755, Kiaa1958, Kiaa2012, Kidins220, Kif13b, Kif16b, Kif18a, Kif18b, Kif19, Kif1c,
Kif21a, Kif21b, Kif23, Kif24, Kif5c, Kif6, Kif7, Kifbp, Kifc1, Kin, Kirrel3, Kit, Klc4, Klf10, Klf4, Klf9, Klhdc1, Klhdc4, Klhdc9, Klhl15, Klhl17, Klhl18, Klhl20, Klhl21, Klhl22,
Klhl25, Klhl28, Klhl36, Klhl41, Klhl8, Klhl9, Klk1, Kmt2e, Kmt5a, Kmt5b, Kndc1, Knop1, Kntc1, Kpna2l1, Kpna5, Kptn, Kras, Krr1, Krt19, Krt25, Krt26, Krtcap2, Krtcap3, Ktn1, Kyat1,
Kyat3, L2hgdh, L3mbtl2, Lacc1, Lactb, Lactb2, Lama1, Lama2, Lama4, Lamb1, Lamb2, Lamb3, Lamc1, Lamp3, Lamtor1, Lamtor3, Lamtor5, Larp4b, Larp7, Las1l, Lasp1, Lat, Lats1, Lca5, Lcat,
Lck, Lclat1, Lcmt1, Lcn2, Lcp1, Lcp2, Lctl, Ldaf1, Ldah, Ldb1, Ldoc1, Lemd3, Leo1, Leprot, Letm1, Letmd1, Lgals3bp, Lgalsl, Lgmn, Lhcgr, Lhfpl6, Lhpp, Limch1, Limk1, Lin54,
Lins1, Lipa, Lix1l, Llgl1, Lman1, Lman2l, Lmbrd1, Lmcd1, Lmf1, Lmf2, Lmna, Lmnb1, Lmntd1, Lmo1, Lmo2, Lmtk2, LOC100360244, LOC100911649, LOC102552474, LOC102554449, LOC102555077, LOC102555086, LOC102555635, LOC103691230, LOC103691310,
LOC108348302, LOC679894, LOC684762-2, LOC684762-4, LOC686042, LOC688649, LOC691918-2, Lonp1, Lonp2, Lonrf3, Loxl1, Lpar3, Lpcat4, Lpgat1, Lpin2, Lpin3, Lrat, Lratd1, Lrch3, Lrch4, Lrp1, Lrp11, Lrp12, Lrp1b, Lrp8,
Lrpap1, Lrrc14, Lrrc2, Lrrc40, Lrrc42, Lrrc43, Lrrc61, Lrrc8a, Lrrc8d, Lrriq1, Lrrn4, Lsg1, Lsm1, Lsm10, Lsm14a, Lsm4, Lsm7, Lsr, Lta4h, Ltbp1, Ltbp2, Ltbr, Ltv1, Luc7l1, Luc7l3,
Luzp1, Ly6k, Ly86, Lyl1, Lypla2, Lyplal1, Lyrm4, Lyrm9, Lysmd1, Lysmd4, Lyz2, Lzic, Lztr1, Lzts2, Lzts3, M0R921_RAT, M0RA85_RAT, M0RAR2_RAT, M0RAZ2_RAT, M0RBM6_RAT, M0RCD4_RAT, M0RD07_RAT, M0RDP0_RAT, M0RDR0_RAT, Macroh2a1,
Macroh2a2, Mad1l1, Mad2l1, Mad2l1bp, Mad2l2, Maff, Mafg, Mafk, Magea14, Magea9, Mageb16, Mageb5, Magec2, Maged2, Magi1, Magohb, Mak16, Malsu1, Malt1, Man2a1, Man2b1, Maoa, Map10, Map1b, Map2,
Map2k1, Map2k4, Map2k5, Map2k7, Map3k11, Map3k12, Map3k21, Map3k4, Map4k4, Map7, Map7d2, Map7d3, Mapda, Mapk1, Mapk10, Mapk13, Mapk14, Mapk1ip1l, Mapk8ip2, Mapk8ip3, Mapk9, Mapkapk2, Mapkapk3, Mapkapk5, Mapkbp1,
Marchf3, Marchf8, Marcks, Mark2, Mark3, Mark4, Mat2b, Matcap1, Matn2, Mau2, Mavs, Max, Mbd1, Mbd2, Mbd5, Mbd6, Mbip, Mbnl2, Mbtps1, Mcam, Mccc1, Mccc2, Mcee, Mcm3, Mcm3ap,
Mcm4, Mcm5, Mcm6, Mcm8, Mcm9, Mcmbp, Mcmdc2, Mcph1, Mcrip2, Mdga2, Mdh2, Mdn1, Me2, Meak7, Mecr, Med1, Med11, Med12l, Med13l, Med15, Med17, Med20, Med23, Med24, Med29,
Med30, Med31, Med4, Med6, Mef2a, Mef2c, Mef2d, Megf9, Meikin, Meiob, Melk, Metap1, Mettl14, Mettl16, Mettl17, Mettl21a, Mettl22, Mettl23, Mettl25, Mettl25b, Mettl3, Mettl4, Mettl5, Mettl9, Mex3b,
Mfap1a, Mfap3, Mfap5, Mfsd1, Mfsd11, Mfsd12, Mfsd13b, Mfsd2a, Mfsd6l, Mgat1, Mgat4c, Mgat4e, Mgat5, Mgmt, Mgrn1, Mgst3, Mia, Mib1, Mib2, Micall1, Micu2, Midn, Mief1, Mief2, Mier1,
Miga2, Mims1, Mims2, Mindy1, Mindy4, Mink1, Mios, Mipol1, Mis12, Mis18a, Miso1, Mix23, Mkks, Mknk2, Mkrn2, Mks1, Mlf2, Mlh1, Mlh3, Mllt1, Mlst8, Mlx, Mlycd, Mmachc, Mmd2,
Mmp14, Mms19, Mnat1, Mnd1, Mob1b, Mob2, Mocs1, Mogat1, Mon1a, Mon1b, Mon2, Morc3, Mpdu1, Mpg, Mphosph10, Mphosph6, Mpnd, Mpped1, Mpv17, Mpzl2, Mrap, Mrc2, Mre11, Mreg, Mrm3,
Mrnip, Mroh3, Mroh5, Mroh9, Mrpl1, Mrpl11, Mrpl14, Mrpl16, Mrpl17, Mrpl19, Mrpl2, Mrpl21, Mrpl24, Mrpl28, Mrpl3, Mrpl34, Mrpl35, Mrpl38, Mrpl4, Mrpl42, Mrpl43, Mrpl45, Mrpl46, Mrpl47, Mrpl48,
Mrpl51, Mrpl55, Mrpl9, Mrps10, Mrps12, Mrps14, Mrps17, Mrps21, Mrps24, Mrps26, Mrps27, Mrps28, Mrps30, Mrps31, Mrps35, Mrps7, Mrrf, Mrs2, Mrtfa, Mrto4, Msantd2, Msh2, Msh3, Msh5, Msh6,
Msi1, Msl2, Msl3, Msmo1, Msn, Msra, Msrb2, Msrb3, Mss51, Mst1, Mta1, Mta3, Mtarc2, Mterf2, Mterf3, Mterf4, Mtf2, Mtfmt, Mtg1, Mthfd1, Mthfd1l, Mthfd2, Mthfr, Mtif2, Mtif3,
Mtmr10, Mtmr12, Mtmr14, Mtmr9, Mtpap, Mtr, Mtrf1, Mtrf1l, Mtrr, Mtus1, Muc1, Muc15, Mul1, Mustn1, Mvb12a, Mvd, Mvk, Mvp, Mxd1, Mxd4, Mxra7, Mybbp1a, Mycbp2, Myd88, Myh10,
Myl1, Myl11, Myl12b, Myl4, Mylk, Mynn, Myo19, Myo1a, Myo1c, Myo1d, Myo5b, Myo6, Myo9b, Myorg, Myrip, Mysm1, Mzt1, Mzt2, N4bp1, N4bp2, Naa15, Naa16, Naa30, Naa35, Naa40,
Naa50, Naa60, Nab1, Nab2, Nabp2, Nacc1, Nadk, Nae1, Naf1, Naga, Nagk, Naglu, Nagpa, Naif1, Nampt, Nanp, Nans, Napepld, Napg, Narf, Nars1, Nars2, Nat10, Nat14, Nbl1,
Ncam2, Ncapd3, Ncapg, Ncapg2, Ncaph, Ncbp3, Ncdn, Nceh1, Nck2, Ncln, Ncoa1, Ncoa3, Ncoa5, Ncoa6, Ndc1, Ndor1, Ndrg1, Ndrg2, Ndrg3, Ndrg4, Ndufa10, Ndufab1, Ndufaf1, Ndufaf6, Ndufaf7,
Ndufb11, Ndufv3, Necap1, Necap2, Nectin2, Nedd1, Nedd4l, Nedd9, Nek1, Nek10, Nek3, Nek7, Nelfa, Nelfb, Nelfcd, Nell2, Nemp1, Nenf, Neo1, Net1, Neto2, Neu1, Nf2, Nfat5, Nfe2l1,
Nfia, Nfib, Nfix, Nfkbia, Nfkbib, Nfkbil1, Nfu1, Nfx1, Nfya, Nfyb, Nfyc, Nhej1, Nherf1, Nhlrc3, Niban1, Nicn1, Nicol1, Nid1, Nid2, Nif3l1, Ninj1, Ninl, Nip7, Nipa2, Nipsnap1,
Nipsnap2, Nipsnap3b, Nisch, Nit2, Nkapd1, Nkiras2, Nkx2-6, Nle1, Nlk, Nln, Nlrp4, Nmd3, Nme3, Nmnat3, Nob1, Noc2l, Noc3l, Noc4l, Noct, Nol10, Nol4, Nol4l, Nol6, Nolc1, Nom1,
Nomo1, Nono, Nop56, Nopchap1, Notch2, Npat, Npepps, Nphp4, Npr1, Nprl2, Nprl3, Nptn, Nptx2, Nqo1, Nqo2, Nr0b1, Nr1d2, Nr1h2, Nr1h3, Nr2c1, Nr2c2ap, Nr5a1, Nrde2, Nrep, Nrf1,
Nrm, Nrxn1, Nsa2, Nsd1, Nsd3, Nsf, Nsfl1c, Nsg1, Nsg2, Nsl1, Nsmce4a, Nsmf, Nsrp1, Nsun5, Nsun6, Nt5c3a, Nt5dc1, Nt5e, Nt5m, Nthl1, Ntmt1, Ntn4, Nuak2, Nubp1, Nubp2,
Nubpl, Nucb1, Nucb2, Nucks1, Nucleolin, Nudt10-2, Nudt14, Nudt2, Nudt22, Nudt5, Nufip1, Nufip2, Numa1, Numbl, Nup107, Nup160, Nup205, Nup214, Nup37, Nup42, Nup43, Nup54, Nup85, Nus1, Nusap1,
Nutf2, Nutm1, Nutm2, Nvl, Nxf7, Nxnl1, Nxpe3, Nxt2, Oaf, Oat, Obi1, Ociad2, Odad1, Ogdhl, Ogfod1, Ogfod2, Ogfod3, Ogfr, Ogt, Oit3, Ola1, Olfml2b, Olfml3, Opa3, Opn3,
Or4e1, Or6s1, Or8s10, Orc6, Osbpl11, Osbpl6, Osgep, Osgin2, Ostc, Ostf1, Ostm1, Otog, Otub1, Otud1, Otud3, Otud5, Otud6a, Otud7a, Otud7b, Otulin, Ovol2, Oxa1l, Oxnad1, Oxsm, Oxsr1,
P2rx2, P2rx4, P2rx7, P2ry2, P4ha1, P4ha2, Pabir1, Pabpc4, Pafah1b3, Pafah2, Pagr1, Paip2b, Pak1, Pak1ip1, Pak3, Pak4, Pald1, Pals1, Pam, Pan2, Pank1, Pank3, Pank4, Papolg, Papss1,
Paqr3, Paqr7, Paqr9, Pard3b, Parg, Parl, Parp12, Parp2, Parp3, Parp8, Parpbp, Patl1, Patz1, Paxip1, Pbdc1, Pbrm1, Pbx2, Pbx3, Pbxip1, Pc, Pcbd2, Pcbp4, Pccb, Pcdhga11, Pcdhga4,
Pcdhga8, Pcdhga9, Pcdhgb4, Pcdhgb5, Pcdhgc3, Pced1a, Pcgf3, Pcid2, Pcif1, Pcmtd1, Pcmtd2, Pcnt, Pcnx3, Pcolce, Pcsk5, Pcsk7, Pcyox1, Pdcd11, Pdcd1lg2, Pdcd6ip, Pdcd7, Pdcl3, Pde4a, Pde4c, Pde4d,
Pde6d, Pde9a, Pdgfra, Pdhx, Pdk1, Pdlim1, Pdlim2, Pdlim3, Pdpr, Pdrg1, Pds5a, Pds5b, Pdss2, Pdxdc1, Pdxp, Pdzd2, Pdzd7, Pdzph1, Peak1, Pef1, Pelp1, Per1, Per2, Per3, Pex1,
Pex10, Pex11a, Pex11g, Pex12, Pex14, Pex16, Pex2, Pex39, Pfas, Pfdn2, Pfdn6, Pfkfb2, Pfkfb3, Pfkfb4, Pfkl, Pgam5, Pgap2, Pgap6, Pgbd5, Pgls, Pgm1, Phactr2, Phactr4, Phaf1, Phax,
Phb1, Phc2, Phc3, Phf12, Phf13, Phf2, Phf20, Phf20l1, Phf20l1-2, Phf21a, Phf23, Phf3, Phf5a, Phf8, Phip, Phlpp2, Phrf1, Phyh, Pi16, Pi4k2a, Pi4kb, Pibf1, Pigc, Pigh, Pigl,
Pigo, Pigq, Pigs, Pigt, Pigu, Pigv, Pigx, Pih1d1, Pik3c3, Pik3cd, Pik3ip1, Pik3r2, Pik3r4, Pikfyve, Pim3, Pin4, Pinx1, Pip4k2c, Pip4p1, Pip5k1a, Pip5k1b, Pipox, Pisd, Pitpnb, Pitpnc1,
Pitpnm1, Pitpnm2, Pitrm1, Pitx2, Pkd1, Pkd2l2, Pkdcc, Pkdrej, Pkmyt1, Pkn1, Pkn3, Pknox2, Pkp4, Pla2g2c, Pla2g2d, Pla2g4b, Pla2g4e, Pla2g7, Plaa, Plaat3, Plac8, Plac8l1, Plagl2, Plau, Plb1,
Plcb3, Plcd1, Plcl2, Pld3, Pld6, Plekha1, Plekha3, Plekha7, Plekha8, Plekhb1, Plekhb2, Plekhf1, Plekhf2, Plekhg1, Plekhg4, Plekhh1, Plekhh3, Plekhj1, Plekhm1, Plekhm2, Plekho2, Plin2, Plin3, Plod3, Plp1,
Plpbp, Plpp3, Plpp5, Plpp6, Plpp7, Plppr2, Plppr4, Plppr5, Pls1, Pltp, Plxna1, Plxnb2, Plxnc1, Plxnd1, Pm20d2, Pmaip1, Pmel, Pmf1, Pmm1, Pmm2, Pmp22, Pms2, Pmvk, Pnisr, Pnma8b,
Pnn, Pnpla4, Pnpla5, Pnpla6, Pnpo, Poc1a, Poc5, Podnl1, Pofut1, Pofut2, Pofut4, Pogk, Pola2, Pold1, Pold2, Pold4, Pole, Pole2, Pole4, Polh, Poli, Poll, Polr1a, Polr1b, Polr1c,
Polr1e, Polr1f, Polr2d, Polr2f, Polr3a, Polr3b, Polr3c, Polr3e, Polr3f, Polr3gl, Polrmt, Pomc, Pomgnt1, Pomk, Pomt2, Pop5, Pop7, Por, Pot1b, Potec, Pou2af3, Pou2f1, Ppa2, Ppan, Ppargc1b,
Ppat, Ppdpf, Ppfia1, Ppfibp1, Ppfibp2, Pphln1, Ppid, Ppie, Ppig, Ppih, Ppil1, Ppil3, Ppil4, Ppm1e, Ppm1l, Ppm1m, Ppox, Ppp1r13b, Ppp1r15b, Ppp1r16a, Ppp1r21, Ppp1r26, Ppp1r37, Ppp1r9a, Ppp2r1a,
Ppp2r5a, Ppp2r5e, Ppp3ca, Ppp3r1, Ppp4r2, Ppp4r3c, Ppp5c, Ppp6r3, Pptc7, Ppwd1, Pqbp1, Pradc1, Pramef27, Pramef8, Pramel3, Prap1, Prcc, Prdm10, Prdm2, Prdm4, Prelid3b, Prelp, Prepl, Prim1, Prkaa1,
Prkab1, Prkab2, Prkar2b, Prkce, Prkci, Prkcz, Prkd1, Prkra, Prkrip1, Prmt1, Prmt2, Prmt2ip, Prmt9, Prom1, Pros1, Proser2, Proser3, Prpf18, Prpf19, Prpf3, Prpf38a, Prpf38b, Prpf39, Prpf4, Prpf4b,
Prps2, Prr11, Prr13, Prr14l, Prr15, Prr3, Prr5, Prrx1, Prss35, Prss36, Prss38, Prss40, Prss42, Prss44, Prss48, Prune1, Prx, Psat1, Psd, Pskh1, Psmb10, Psmb6l1, Psmb9, Psmc6, Psmd5,
Psmd9, Psme2, Psmg1, Psmg3, Psph, Ptar1, Ptbp3, Ptcd2, Ptcd3, Ptdss2, Ptgds, Ptger2, Ptges2, Ptges3l, Ptgr1, Ptgr2, Pth1r, Ptp4a3, Ptpn11, Ptpn12, Ptpn13, Ptpn2, Ptpn4, Ptpra, Ptpre,
Ptprf, Ptprg, Ptprk, Ptprm, Ptprs, Ptpru, Ptprv, Ptrh2, Pum2, Pum3, Pura, Purg, Pus1, Pus3, Pusl1, Pwp1, Pwp2, Pwwp2a, Pwwp3b, Pxk, Pxmp4, Pycr2, Pygb, Pyroxd1, Pyroxd2,
Qdpr, Qng1, Qpctl, Qser1, Qsox1, Qsox2, Qtman, R3hcc1l, R3hdm1, R3hdm2, Rab10, Rab11fip3, Rab11fip4, Rab12, Rab13, Rab14, Rab20, Rab21, Rab23, Rab31, Rab34, Rab35, Rab36, Rab3gap2, Rab40c,
Rab43, Rab4b, Rab5b, Rab7a, Rab8b, Rab9a, Rabep1, Rabgap1, Rabgap1l, Rabgef1, Rabggta, Rabggtb, Rabl6, Rac1, Rad1, Rad21, Rad50, Rad51, Rad51c, Rad54l, Rad9a, Radil, Rae1, Ralb, Ralbp1,
Ralgapa2, Ralgps1, Ramp1, Ranbp10, Rap1a, Rapgef1, Rapgef5, Rapgef6, Raph1, Rara, Rarres2, Rars1, Rars2, Rasal2, Rasal3, Rasd1, Rasgef1b, Rasip1, Rasl10a, Rasl2-9, Rassf2, Rassf3, Rassf7, Raver1, Rb1,
Rbbp5, Rbbp8, Rbbp9, Rbck1, Rbfox2, Rbks, Rbl1, Rbl2, Rbm10, Rbm11, Rbm15, Rbm15b, Rbm18, Rbm20, Rbm22, Rbm25l1, Rbm33, Rbm34, Rbm4, Rbm45, Rbm47, Rbm6, Rbm8a, Rbms3, Rbmx2,
Rbmxl1, Rbpj, Rbpms, Rcan1, Rcbtb2, Rcc1l, Rce1, Rcor1, Rcor1-2, Rcor3, Rd3, Rdh14, Rdh8, Rdm1, Rec114, Recql4, Recql5, Redic1, Reep4, Reep5, Rela, Relch, Rere, Retreg1, Retreg3,
Rexo4, Rfc2, Rfc3, Rfc5, Rfesd, Rfng, Rft1, Rftn2, Rfx1, Rfx3, Rfx5, Rfxank, RGD1561017, RGD1561230, RGD1565158, RGD1565959, Rgl1, Rgp1, Rgs12, Rgs19, Rgs2, Rgs3, Rgs5, Rhbdd2, Rhbdl3,
Rhbg, Rheb, Rhob, Rhobtb1, Rhoc, Rhod, Rhoh, Rhoj, Rhot1, Rhot2, Rhov, Rhoxf8, Rhpn2, Ric8a, Rilpl2, Rimklb, Rims2, Rin2, Ring1, Rint1, Riok2, Riox1, Riox2, Ripk4, Ripply3,
Rit1, Rlf, Rlig1, Rmc1, Rmdn3, Rmnd5a, Rmp24, Rmp64, Rn50_13_0829.4, Rn50_13_0839.5, Rn50_1_1359.1, Rn50_2_2786.1, Rn50_7_1158.3, Rn50_X_0739.1, Rn50_X_0744.3, Rnaseh1, Rnaseh2c, Rnaset2, Rnd2, Rnd3, Rnf103, Rnf112, Rnf115, Rnf123, Rnf13,
Rnf130, Rnf144a, Rnf144b, Rnf145, Rnf157, Rnf168, Rnf17, Rnf185, Rnf20, Rnf214, Rnf215, Rnf216, Rnf217, Rnf26, Rnf5, Rnf8, Rngtt, Rnls, Rnmt, Rnpc3, Robo2, Rock1, Rock2, Romo1, Rp2,
Rp9, Rpa2, Rpa3, Rpap2, Rpe, Rpgr, Rph3a, Rpia, Rpl36a, Rpl39, Rpl6-ps1, Rpp14, Rpp21, Rpp25, Rpp30, Rpp38, Rpp40, Rprd1a, Rprd1b, Rps12l4, Rps19bp1, Rps4x-2, Rps6ka1, Rps6ka5, Rps6kb1,
Rps6kc1, Rptor, Rpusd3, Rpusd4, Rraga, Rragc, Rragd, Rras2, Rreb1, Rrm1, Rrn3, Rrp12, Rrp15, Rrp36, Rrp7a, Rrp9, Rsbn1l, Rsf1, Rsph14, Rsu1, RT1-Ba, RT1-CE10, RT1-CE16, RT1-CE4, RT1-CE5,
RT1-CE7, RT1-Da, RT1-Db1, RT1-M4, Rtca, Rtcb, Rtel1, Rtf1, Rtkn2, Rtl6, Rtn1, Rtn4, Rtn4ip1, Rtn4rl1, Rufy1, Rundc1, Rundc3a, Rusc2, Rusf1, Rwdd1, Rwdd3, Rwdd4, Rxrb, Rybp, S100a10,
S100a13, S100a6, S100b, S100pbp, S100z, Sac3d1, Sack1a, Sack1b, Sack1d, Sack1e, Sack1f, Sacm1l, Safb, Safb2, Samd11, Samhd1, Samm50, Samt2l1, Samt2l2, Samt2l3, Samt4, Samtor, Sap30bp, Sap30l, Sar1b,
Sardh, Sars2, Sart1, Sart3, Sass6, Sat1, Sat2, Sav1, Saxo5, Saxol1, Sc5d, Scaf4, Scaf8, Scamp2, Scamp4, Scap, Scaper, Scara5, Scarb1, Scarb2, Scfd2, Scly, Scmh1, Scml2, Scn8a,
Scnm1, Sco1, Scoc, Scp2, Scpep1, Scrib, Scrn1, Sctr, Scyl1, Scyl3, Sdc4, Sde2, Sdf2, Sdhaf3, Sdhaf4, Sec1, Sec14l1, Sec16a, Sec16b, Sec22b, Sec22c, Sec23b, Sec24a, Sec24b, Sec31a,
Sec31b, Sec63, Secisbp2, Secisbp2l, Sectm1a, Sel1l, Sema3c, Sema4a, Sema4b, Sema5a, Sema5b, Sema6c, Sema7a, Senp1, Senp6, Sephs1, Septin11, Septin3, Septin5, Septin7, Sergef, Serinc5, Serpinb11, Serpinb6b, Serping1,
Serpinh1, Sesn1, Sesn2, Sestd1, Setd3, Setd4, Setd5, Setdb1, Setdb2, Sez6l, Sf3a1, Sf3b3, Sfi1, Sfmbt2, Sfr1, Sfswap, Sft2d1, Sft2d2, Sft2d3, Sftpc, Sfxn1, Sfxn3, Sgcb, Sgce, Sgip1,
Sgk1, Sgk3, Sgo2, Sgpl1, Sgpp1, Sgsm1, Sgsm3, Sh2b1, Sh2b3, Sh2d1b2, Sh2d4a, Sh3bgr, Sh3bgrl, Sh3glb2, Sh3kbp1, Sh3rf3, Sh3yl1, Shb, Shc1, Shc4, Shisa8, Shmt1, Shmt2, Shox1, Shq1,
Shtn1, Siae, Siah1, Siah2, Siglecl1, Sigmar1, Sik1, Sik2, Sik3, Sike1, Sinhcaf, Sipa1l2, Sirt4, Sirt5, Sirt6, Sirt7, Six6os1, Ska1, Ska2, Ska3, Skap1, Skil, Slain1, Slc10a7, Slc11a2,
Slc12a2, Slc12a4, Slc12a6, Slc12a7, Slc14a1, Slc15a1, Slc15a4, Slc16a9, Slc18b1, Slc1a2, Slc1a3, Slc20a1, Slc20a2, Slc22a15, Slc22a17, Slc23a4, Slc25a1, Slc25a10, Slc25a11, Slc25a17, Slc25a18, Slc25a19, Slc25a25, Slc25a26, Slc25a27,
Slc25a32, Slc25a33, Slc25a35, Slc25a36, Slc25a37, Slc25a41, Slc25a44, Slc25a45, Slc25a46, Slc25a48, Slc25a54, Slc26a5, Slc26a7, Slc27a3, Slc27a5, Slc2a1, Slc30a5, Slc30a6, Slc31a1, Slc34a2, Slc35a2, Slc35a4, Slc35b3, Slc35b4, Slc35c2,
Slc35f2, Slc35f6, Slc36a1, Slc37a2, Slc37a4, Slc38a1, Slc38a10, Slc38a12, Slc38a2, Slc38a3, Slc38a6, Slc39a11, Slc39a13, Slc39a3, Slc39a4, Slc39a6, Slc39a7, Slc39a8, Slc39a9, Slc41a1, Slc43a2, Slc44a2, Slc44a5, Slc45a4, Slc47a2,
Slc4a1ap, Slc4a2, Slc4a7, Slc4a8, Slc52a2, Slc52a3, Slc67a2, Slc68a1, Slc6a16, Slc6a9, Slc7a1, Slc7a5, Slc7a6os, Slc7a8, Slc8a1, Slc9a8, Slc9b2, Slf1, Slf2, Slirp, Slk, Slx4ip, Slx9, Smad2, Smad3,
Smad5, Smap2, Smarca2, Smarcad1, Smarcal1, Smarcc1, Smarcc2, Smc1a, Smc2, Smco4, Smcr8, Smdt1, Smg6, Smg8, Smim1, Smim11, Smim15, Smim19, Smim3, Smim7, Smn1, Smndc1, Smokl1, Smokl5, Smpd1,
Smpdl3a, Smptb, Smtnl2, Smurf1, Smurf2, Smyd4, Smyd5, Snap47, Snapc1, Snapc3, Snapc4, Snapc5, Sncaip, Snd1, Snf8, Snph, Snrk, Snrnp25, Snrnp35, Snrnp40, Snrpa, Snrpd3, Snrpf, Sntb2, Snu13,
Snupn, Snw1, Snx10, Snx12, Snx16, Snx17, Snx18, Snx19, Snx2, Snx27, Snx29, Snx32, Snx33, Snx4, Snx6, Snx9, Soat1, Socs2, Socs4, Socs6, Sod2, Sod3, Sohlh2, Sorcs1, Sos1,
Sos2, Sowahc, Sox13, Sox8, Sp1, Spaca5, Spag1, Spag7, Sparcl1, Spart, Spast, Spata2, Spata22, Spata2L, Spata31d1, Spata31e1, Spata31f1, Spata31g1, Spats1, Spc24, Spc25, Spcs2, Spdye4c, Specc1l, Spen,
Spg11, Spg21, Spg7, Sphk2, Spice1, Spidr, Spindoc, Spire1, Spire2, Spmip1, Spns1, Spo11, Spopl, Spout1, Sppl3, Spr, Spring1, Spryd3, Spryd4, Spsb1, Sptb, Sptlc1, Sptlc2, Sptssa, Srbd1,
Src, Srcap, Srebf1, Srebf2, Srek1, Srek1ip1, Srf, Srfbp1, Srgap2, Srgap3, Srp14, Srp19, Srp68, Srp72, Srp9, Srpra, Srr, Srrm1, Srsf4, Srsf9, Srxn1, Ss18l2, Ssb, Ssbp1, Ssbp2,
Ssbp4, Ssx1, St3gal1, St3gal2, St3gal4, St3gal5, St6gal1, St7l, St8sia1, Stab2, Stambpl1, Stard13, Stard3, Stard7, Stat2, Stat3, Stau1, Stim2, Stk10, Stk11ip, Stk17b, Stk24, Stk26, Stk38, Stk40,
Stn1, Stoml2, Stox2, Stpg1, Stra6, Stra8, Stradb, Strip1, Strn, Stub1, Stum, Stx12, Stx16, Stx17, Stx2, Stx4, Stx6, Stx8, Stxbp1, Stxbp2, Stxbp3, Stxbp5, Sulf2, Sult1a1, Sult5a1,
Sumf1, Sumf2, Sumo3, Sun2, Suox, Supt4h1, Supt7l, Supv3l1, Surf6, Susd3, Susd5, Susd6, Suv39h2, Svop, Swt1, Syap1, Syce2, Sycn, Syncrip, Syne3, Syngr2, Synj1, Synj2bp, Sys1, Syt1,
Syt5, Sytl5, Syvn1, Szrd1, Taar4, Tab1, Tab2, Tacc1, Tada1, Tada2a, Tada2b, Taf11, Taf12, Taf13, Taf1c, Taf2, Taf4b, Taf5, Taf6l, Taf7, Taf7l-ps1, Taf8, Tafa5, Tagln, Tagln2,
Tal1, Taldo1, Tamm41, Tango6, Taok2, Tapbp, Tapt1, Tarbp2, Tars1, Tars3, Tasp1, Tatdn2, Tax1bp3, Tbc1d10a, Tbc1d10b, Tbc1d13, Tbc1d14, Tbc1d17, Tbc1d19, Tbc1d2, Tbc1d22a, Tbc1d25, Tbc1d31, Tbc1d32, Tbc1d9b,
Tbcc, Tbcd, Tbce, Tbcel, Tbl1x, Tbl1xr1, Tbl3, Tbx22, Tcaim, Tceal8, Tceanc2, Tcerg1, Tcn2, Tcof1, Tcp11l2, Tcp11x2, Tcta, Tctn1, Tdg, Tdp1, Tdrkh, Tecpr2, Tedc1, Tedc2, Tef,
Telo2, Tent2, Tent4a, Tent5d, Tepsin, Terf1, Terf2, Terf2ip, Tesc, Tesk2, Tesl2, Tex10, Tex11, Tex12, Tex15, Tex19.1, Tex19.2, Tex22, Tex38, Tex52, Tfam, Tfap4, Tfb2m, Tfcp2, Tfdp1,
Tfdp2, Tfg, Tfip11, Tfpi, Tfrc, Tgfb3, Tgfbi, Tgfbr3, Tgfbrap1, Tgif1, Tgif2, Tgif2lx2, Tgm2, Tgoln2, Thap11, Thap7, Them4, Them5, Thg1l, Thnsl2, Thoc2, Thtpa, Thumpd1, Tia1, Tiam1,
Ticrr, Tigd2, Timcc, Timm10, Timm10b, Timm21, Timm22, Timm8a1, Timm8a2, Timmdc1, Timp1, Timp3, Timp4, Tjap1, Tjp1, Tjp2, Tk2, Tkt, Tlcd1, Tlcd3b, Tle1, Tle3, Tle4, Tle7, Tln1,
Tln2, Tlnrd1, Tm2d1, Tm2d3, Tm4sf4, Tm7sf3, Tm9sf1, Tmcc3, Tmed1, Tmed3, Tmed5, Tmed9, Tmem106a, Tmem106b, Tmem107, Tmem108, Tmem11, Tmem115, Tmem116, Tmem117, Tmem123, Tmem126a, Tmem127, Tmem129, Tmem131l,
Tmem138, Tmem141, Tmem145, Tmem14c, Tmem164, Tmem167a, Tmem17, Tmem170a, Tmem176a, Tmem177, Tmem179b, Tmem18, Tmem181, Tmem185a, Tmem185b, Tmem186, Tmem19, Tmem192, Tmem202, Tmem203, Tmem204, Tmem208, Tmem216, Tmem218, Tmem219,
Tmem222, Tmem223, Tmem231, Tmem234, Tmem237, Tmem242, Tmem250, Tmem254, Tmem255a, Tmem256, Tmem260, Tmem263, Tmem268, Tmem269, Tmem33, Tmem35b, Tmem38a, Tmem39a, Tmem39b, Tmem41b, Tmem42, Tmem43, Tmem45b, Tmem50a, Tmem63b,
Tmem63c, Tmem67, Tmem69, Tmem70, Tmem74, Tmem80, Tmem86a, Tmem8b, Tmem94, Tmem98, Tmem9b, Tmigd3, Tmpo, Tmt1a, Tmub1, Tmub2, Tnfaip1, Tnfaip8l2, Tnik, Tnip1, Tnk2, Tnni3, Tnnt2, Tnrc18, Tnrc6a,
Tnrc6b, Tnrc6c, Tns1, Tns3, Tob1, Toe1, Tom1l1, Tom1l2, Tomm34, Tomm40, Top1, Top1mt, Top3a, Topaz1, Topbp1, Tor1aip2, Tor1aip2-2, Tor1b, Tor3a, Tox, Tp53, Tp53bp1, Tp53rka, Tp53rkb, Tpcn2,
Tpd52, Tpd52l1, Tpgs1, Tph2, Tpm1, Tpm2, Tpm4, Tpp1, Tppp, Tpst2, Tpte2, Tra2a, Trabd, Traf3, Traf6, Traf7, Traip, Trak2, Trappc10, Trappc12, Trappc13, Trappc14, Trappc2l, Trappc3, Trappc4,
Trappc6a, Trappc6b, Trappc8, Trappc9, Trh, Trim13, Trim32, Trim39, Trim41, Trim43a, Trim44, Trim45, Trim52, Trim69, Trim7, Trip11, Trip13, Trip6, Triqk, Trit1, Trmo, Trmt10a, Trmt10b, Trmt13, Trmt1l,
Trmt2a, Trmt5, Trmt6, Trmu, Trnt1, Trpc2, Trpc5os, Trpm4, Trub2, Tsc1, Tsc2, Tsc22d2, Tsen15, Tsfm, Tshz2, Tsku, Tslig2, Tsn, Tsnax, Tspan13, Tspan17, Tspan31, Tspan33, Tspan5, Tspo,
Tspyl4, Tspyl5, Tssc4, Tssk5, Ttc16, Ttc19, Ttc38, Ttc39b, Ttc4, Ttc5, Ttc7b, Ttc8, Ttc9, Ttc9c, Ttf1, Tti1, Tti2, Ttl, Ttll1, Ttll11, Ttll12, Ttll2, Ttyh2, Tubb2a, Tube1,
Tubgcp3, Tubgcp5, Tuft1, Tulp3, Tulp4, Tusc2, Tut7, Tvp23b, Twnk, Twsg1, Txlna, Txndc11, Txndc15, Txndc17, Txndc5, Txnl4b, Txnrd1, Tymp, Tyms, Tysnd1, Tyw2, Tyw5, U2af1, Uap1, Uap1l1,
Uba1, Uba2, Uba3, Uba5, Ubald2, Ube2a, Ube2e1, Ube2e2, Ube2e3, Ube2g1, Ube2h, Ube2o, Ube2r2, Ube2z, Ube3d, Ube4a, Ube4b, Ubfd1, Ublcp1, Ubn1, Ubn2, Ubox5, Ubp1, Ubqln4, Ubr1,
Ubr2, Ubr3, Ubtf, Ubxn2a, Ubxn7, Uck1, Uck2, Uckl1, Ufm1, Ugcg, Uggt1, Ugt1a1, Uhmk1, Uhrf1, Uhrf2, Unc5c, Unc93a, Unc93b1, Ung, Upb1, Upf3a, Upf3b, Upk1a, Uqcc1, Uqcc3,
Uqcc4, Uqcc6, Uqcrb, Urah, Urb2, Urgcp, Uri1, Urm1, Urod, Uros, Usb1, Usf1, Uso1, Usp10, Usp21, Usp22, Usp24, Usp28, Usp3, Usp33, Usp36, Usp38, Usp40, Usp48, Usp49,
Usp51, Usp53, Usp54, Usp6nl, Uspl1, Utp11, Utp15, Utp20, Utp23, Utp25, Utp3, Utp4, Utp6, Utrn, Uvrag, Uxs1, Uxt, Vac14, Vamp4, Vamp7, Vamp8, Vapb, Vat1, Vbp1, Vcam1,
Vdac1, Vezf1, Vgll3, Vgll4, Vhl, Virma, Vkorc1, Vma12, Vmp1, Vnn1, Vps11, Vps13d, Vps18, Vps26b, Vps26c, Vps33b, Vps35l, Vps36, Vps37a, Vps37b, Vps39, Vps41, Vps45, Vps4b, Vps51,
Vps52, Vps53, Vps54, Vps9d1, Vrk1, Vrk2, Vsig10, Vstm4, Vta1, Vtn, Vwa5b1, Wars1, Wasf1, Wasf3, Washc2c, Washc5, Wasl, Wbp1l, Wbp2nl, Wbp4, Wdcp, Wdfy2, Wdhd1, Wdr13, Wdr20,
Wdr24, Wdr25, Wdr36, Wdr37, Wdr43, Wdr46, Wdr5, Wdr59, Wdr5b, Wdr6, Wdr70, Wdr73, Wdr82, Wdr83, Wdr90, Wdr95, Wdsub1, Wfdc1, Wfdc3, Wfikkn1, Whrn, Wif1, Wiz, Wls, Wnt6,
Wnt9b, Wrap53, Wrap73, Wrnip1, Wsb1, Wt1, Wwc2, Xab2, Xbp1, Xdh, Xpc, Xpnpep3, Xpo5, Xpo7, Xrcc1, Xrcc2, Xrcc4, Xrcc5, Xrcc6, Xrn2, Xtbd1, Xylb, Xylt2, Yae1, Yaf2,
Yap1, Yars1, Yeats2, Yes1, Yif1a, Yipf3, Yju2, Ykt6, Ylpm1, Ypel3, Yrdc, Ythdf1, Ythdf2, Ythdf3, Ywhag, Yy1, Zbed4, Zbtb11, Zbtb17, Zbtb21, Zbtb24, Zbtb25, Zbtb3, Zbtb34, Zbtb4,
Zbtb42, Zbtb43, Zbtb48, Zbtb49, Zbtb5, Zbtb7a, Zbtb7b, Zbtb9, Zc2hc1a, Zc3h18, Zc3h3, Zc3h4, Zc3h6, Zc3h7a, Zc3h8, Zc3hav1, Zc3hc1, Zcchc12, Zcchc14, Zcchc17, Zcchc24, Zcchc8, Zdhhc1, Zdhhc11, Zdhhc13,
Zdhhc16, Zdhhc19, Zdhhc2, Zdhhc24, Zdhhc3, Zdhhc6, Zdhhc7, Zdhhc9, Zeb1, Zfand2a, Zfp111, Zfp128, Zfp142, Zfp143, Zfp148, Zfp157, Zfp169, Zfp174, Zfp18, Zfp180, Zfp189, Zfp212, Zfp213, Zfp219, Zfp236,
Zfp24, Zfp26, Zfp263, Zfp276, Zfp277, Zfp280c, Zfp287, Zfp318, Zfp319, Zfp326, Zfp329, Zfp335, Zfp346, Zfp35, Zfp362, Zfp367, Zfp37-ps1, Zfp382, Zfp384, Zfp385b, Zfp397, Zfp407, Zfp410, Zfp422, Zfp426,
Zfp42l, Zfp438, Zfp444, Zfp455l1, Zfp458, Zfp473, Zfp507, Zfp511, Zfp512, Zfp512b, Zfp513, Zfp516, Zfp518b, Zfp523, Zfp526, Zfp536, Zfp563, Zfp57, Zfp598, Zfp605l1, Zfp608, Zfp609, Zfp612, Zfp628, Zfp629

Term: testis
A typically paired male reproductive gland that produces sperm and that in most mammals is contained within the scrotum at sexual maturity.
Identifier: BTO:0001363
Parent terms: is a male reproductive gland; is a gonad; is a internal male genital organ
